Compounds and their targets, DrugCentral
Organism: Agaricus bisporus

aminobenzoic acid: Polyphenol oxidase 2 (PPO2; pIC50 5.42; enzyme)
aminobenzoic acid: Polyphenol oxidase 2 (PPO2; pIC50 5.42; enzyme)
arbutin: Polyphenol oxidase 2 (PPO2; pIC50 4; enzyme)
cianidanol: Polyphenol oxidase 2 (PPO2; pKi 5.07; enzyme)
cianidanol: Polyphenol oxidase 2 (PPO2; pKi 5.07; enzyme)
ethionamide: Polyphenol oxidase 2 (PPO2; pIC50 5.4; enzyme)
ethisterone: Polyphenol oxidase 2 (PPO2; pIC50 5.58; enzyme)
hexylresorcinol: Polyphenol oxidase 2 (PPO2; pIC50 6.01; enzyme)
hydroquinone: Polyphenol oxidase 2 (PPO2; pIC50 5.01; enzyme)
kojic acid: Polyphenol oxidase 1 (PPO1; pIC50 4.82; enzyme)
kojic acid: Polyphenol oxidase 2 (PPO2; pKi 4.65; enzyme)
methoxsalen: Polyphenol oxidase 2 (PPO2; pEC50 4.83; enzyme)
methoxsalen: Polyphenol oxidase 2 (PPO2; pEC50 4.83; enzyme)
mimosine: Polyphenol oxidase 2 (PPO2; pIC50 5.43; enzyme)
protionamide: Polyphenol oxidase 2 (PPO2; pIC50 5.35; enzyme)
quercetin: Polyphenol oxidase 2 (PPO2; pIC50 4.51; enzyme)
rutoside: Polyphenol oxidase 2 (PPO2; pIC50 4.16; enzyme)
salicylic acid: Polyphenol oxidase 2 (PPO2; pIC50 4; enzyme)
silymarin: Polyphenol oxidase 2 (PPO2; pKi 6.16; enzyme)
silymarin: Polyphenol oxidase 2 (PPO2; pKi 6.16; enzyme)
